# GO0015562 efflux transmembrane transporter activity

Organism: Homo sapiens
Source: miEAA, miRWalk GO mature

microRNAs (14):
hsa-let-7b-5p, hsa-miR-1-3p, hsa-miR-125b-5p, hsa-miR-134-5p, hsa-miR-16-5p, hsa-miR-23b-3p, hsa-miR-26b-5p, hsa-miR-335-5p, hsa-miR-339-5p, hsa-miR-345-5p, hsa-miR-615-3p, hsa-miR-7-5p, hsa-miR-9-5p, hsa-miR-98-5p
